response to phenylpropanoid
Gallus gallus, Gene Ontology annotations

Any process that results in a change in state or activity of a cell or organism (in terms of movement, secretion, enzyme production, gene expression, etc.) as the result of a phenylpropanoid stimulus. The process begins with detection of the stimulus and ends with a change in state or activity or the cell or organism. A phenylpropanoid is any of secondary metabolites with structures based on a phenylpropane skeleton. The class includes phenylpropanoid esters, flavonoids, anthocyanins, coumarins and many small phenolic molecules. Phenylpropanoids are also precursors of lignin.

Identifier: GO:0080184
Parent terms: is a response to chemical
Aspect: biological process
Evidence codes: IDA direct assay

Genes annotated directly (1):
- TAS2R40 (taste 2 receptor member 40): involved in, IDA PMID:25180257
